Relations of Homo sapiens VIPR2 in MSigDB transcription factor motif sets, through Pathway Commons

VIPR2 has its expression controlled by CEBPD.